# WAY-270846

Organism: Homo sapiens
Source: Probes & Drugs

Targets (6):
- CYP11B1 (cytochrome P450 family 11 subfamily B member 1): cellular pActivity 6.3
- CYP11B2 (cytochrome P450 family 11 subfamily B member 2): cellular pActivity 6.28
- FTL (ferritin light chain): biochemical pActivity 4.55
- HTT (huntingtin): biochemical pActivity 4.45
- LMNA (lamin A/C): biochemical pActivity 4.8
- RORC (RAR related orphan receptor C): biochemical pActivity 4.62
